# male reproductive gland

Organism: Homo sapiens
Source: Harmonizome dataset TISSUES Text-mining Tissue Protein Expression Evidence Scores
Set type: tissue
Association: protein-tissue associations from automated text-mining of biomedical literature
Measurement: association by text-mining

Genes (1646):
KLK3, AR, SRY, GNRH1, ACP3, HSD3B1, FOLH1, TMPRSS2, SHBG, PTEN, TP53, INSL3, STAR, DMRT1, FSHR, ESR1, AKT1, AMH, KLK2, SOX9, IGF1, AMACR, NR5A1, GAST, INHA,
ESR2, CASP3, TPM3, SRD5A2, NR0B1, BAX, MSMB, GRP, CYP17A1, MAGEA3, FOXL2, LHCGR, PSCA, CCND1, TAS1R3, ZNF135, CDH1, PRL, TGFB1, PIWIL1, HSD17B6, GSTP1, INS, HSD17B1P1, MAGEA4,
EGFR, STRA8, AFP, MAGEA1, MAGEC1, ALPG, CHGA, IGFBP3, ALPP, GSTA1, CDKN1A, CLU, PCNA, GSTA2, GSTA3, GSTA4, ALPL, TF, HSD17B3, WT1, ERBB2, GRPR, GPX1, ETV1, TSPY1,
TNFSF10, LDHC, GPX4, BIRC5, H1-6, POMC, GPX5, MSH6, JUN, PRM1, SOD2, CTAG2, PARP1, DAZL, CYP19A1, TSPY3, TSPY10, BCL2L1, PEBP1, FST, GATA4, CAT, MMP9, VDR, SSX1,
SST, MTOR, SRC, HOXB13, CASP8, PLAU, SHC4, CTCFL, ADRA1A, ZFY, CREM, STAT3, MMP2, DNTT, CASP9, EZH2, HIF1A, FASLG, CDH2, CDK2, ANXA5, CDK4, PTGS2, CDKN1B, TXNL4B,
H3-3B, H3-3A, SSX4, SSX4B, BTG2, H3-7, BAGE2, DCAF6, TNP2, DAZ2, ENO2, XAGE1B, DAZ1, AMHR2, PGR, CD44, DHH, AKR1C3, ODC1, CLDN11, NKX3-1, DECR1, ZBTB16, DDX4, FGF9,
CORIN, FGF2, PDPN, ALB, HDAC9, ACR, HPN, RSPO1, CCNB1, HSPA4, FN1, SPDEF, GJA1, NANOS2, HRAS, GNRHR, BRCA2, RXFP2, NR6A1, IGF1R, PDE5A, VEGFA, FGF7, TNP1, MNX1,
RNASEL, FOXA1, PRAME, STEAP1, DNMT3B, SPAM1, CYP11A1, BRCA1, MAGEA10, CDKN2A, FGF1, IL6, NANOG, KRT18, SPAG9, ACTG1, BCL2, SPA17, SRD5A1, PLG, MDM2, TIPARP, NPS, SLC45A3, ADAM2,
UGT2B15, KRT8, GLB1, SYCP1, GDNF, FOS, FASN, PRLR, PRM2, CLGN, ACTB, PIWIL2, XIAP, TEX101, CREB1, FGFR2, PSAT1, RNASEH2A, UGT2B17, FRY, HSD3B2, HSP90AA1, PGK2, PDHA2, PTHLH,
TNF, LIF, ACE, TSPAN16, DHRS9, CYP2B6, GAGE12I, OCLN, TERT, POU5F1, CSN1S1, ETV5, BRDT, CALM2, CALM1, SYCP3, CALM3, MAP9, HSPA2, CDK1, HPGDS, GSR, KLK4, AKR1C2, GAGE1,
TSPO, ZFPM2, TSSK2, LEP, GHRH, RASSF1, EPPIN, KRT5, DNAH8, UGT2B10, IGF2, DNMT1, ETV4, UGT2B11, MET, NANOS3, ID1, IL1A, POU5F1B, NDRG1, NGF, H2AX, TGFBR2, CCNA1, KLK1,
CD82, PROM1, FSHB, CALCA, HLA-A, NCOA2, SKP2, GFRA1, LDHA, IGFBP2, TRPC6, GAPDH, FURIN, RB1, NXF2B, NXF2, CYP1B1, TGFB3, RBP1, NR3C1, AHR, TNS1, KITLG, SOX8, BCR,
AKR1C4, USP9Y, TRPM8, GDF15, ALOX15B, CT45A1, ADCY2, GLI1, TSGA10, TESK1, ADRA1D, SORD, OR51E2, SELENOS, DDX25, RARS1, SALL4, ODF1, RBMY1A1, ATM, VIP, CYP26B1, CDC25C, CYP27B1, CD6,
SHH, PPARG, SLC35A2, CYP1A1, PMEPA1, TSKS, USP26, CTCF, CD4, G6PD, PPIG, CATSPER1, TUBA1A, MMP7, NOTCH1, H2AC20, H2AC18, H2AC19, IFT122, MAPK8, SMUG1, RAD51, AKR1C1, LOX, SOX3,
EGR1, VCL, MYC, ST14, CXCL12, STS, TJP1, CTSD, AKAP4, KLF6, PLK1, FIGLA, WDR77, CTSL, HDAC1, PDZD2, SLC10A1, TOP1, HSD11B2, KRAS, TAF7L, DSPP, PRSS8, NASP, KRT7,
CTNNB1, SYP, IL1B, ACRV1, H4C3, H4C2, H4C1, H4C6, H4C5, H4C4, H4C12, H4C11, H4C9, H4C8, TXN, BIRC2, H4C15, DNMT3L, SPOP, H4C14, GUSB, H4C13, H4C16, NFKBIA, ADCYAP1,
GHRL, TIMP2, ERBB3, SSX5, CRISP3, CTAGE1, CTRL, TMEFF2, PRND, ISYNA1, PAWR, LUZP4, RARB, SERPINA5, SPO11, MGAM, SULT2A1, RHO, CDK6, PRKAR2B, SMAD4, RXFP1, LHB, AKAP3, FGFR1,
CYP11B2, ABCG2, DAB2IP, WWOX, TRH, PAK6, DNAJB6, GNRH2, SERPINB1, SP1, TPM1, MUC1, TSSK6, CAV1, MAGEC2, TGFB2, MAPK3, CYP24A1, FGF8, CYP3A43, NPY, NCOA4, KLF10, DNMT3A, ZHX2,
GLIPR1, SEMG1, ALOX12, PASD1, CCND2, ACO2, HMGN2P46, EPCAM, BMP4, SOX2, ELAC2, CYP11B1, DDX3Y, TDRD1, CREB3L4, NR5A2, KLK11, UBE2H, NR4A1, CIMAP1A, MAMLD1, GPX3, CTAG1B, TGM4, TPD52,
KLKB1, ESPN, DIABLO, TRPV6, B4GALT5, FLT1, GPRC6A, CDC42, LAP3, ANK1, FGF10, TCP11, ODF2, HSFY1, HSFY2, MXI1, MECOM, CABYR, LHX9, SPAG4, MIXL1, GSTM2, FADD, CATSPER2, KNG1,
ABCB1, RPS6KB1, CST4, AGR2, SPATA4, AZGP1, PPARA, MAGEB2, HNF4A, KHDRBS1, MME, MAGEA12, THOP1, DBI, MLANA, SMAD2, TSSK4, DDX19B, PDZD4, MAEA, BIRC3, SAGE1, KRT20, UGT1A3, EAF2,
SSX3, CDY1B, UGT1A10, GGN, RAC1, CYB5A, CTAG1A, HLA-B, PXN, JAK2, ITGA6, DMRT2, UGT1A1, GOT2, CSAG3, CSAG2, DNAH9, AQP7, PSAP, CD46, UGT1A7, CD9, DNAJB13, ITGA2, DDIT3,
AMD1, INSR, PRKN, DDX47, AKR1B1, UGT1A5, DKK3, RAC3, TEX14, CYTL1, KLK5, INSL6, FUT4, ID4, CD34, UGT1A8, PTGDS, ATRX, H2BC1, LY6K, UGT1A4, SOHLH1, PTH, GADD45A, TXNDC2,
BIRC8, CXCL8, BTG4, PGK1, FOXP2, HSD17B4, ACSBG1, PTPN12, UGT1A9, TBP, TRPC3, AURKA, MSH2, TSN, PFKFB3, DYRK1A, DDX53, KLK6, ERG, MAGEA9B, MAGEA9, GPER1, CYP51A1, UBC, TBX1,
SERPINB6, MKI67, BMI1, PPP1CC, PTPN11, SLC5A5, NECTIN2, PIAS2, AFDN, MIR145, PFN3, RPS27A, RARA, SMAD3, GHSR, ALKBH3, KLHL2, ZFX, PNMA2, CASP7, ILK, DICER1, TIMP1, PTPRD, FTL,
FGFR3, NR2C1, CRISP2, GHR, ACVR2A, MGAT5, BECN1, DMRT3, SULT1E1, IGFBP5, GSTM1, ASXL1, DBT, NUMBL, BNC1, CHEK2, DNM2, HBA2, SLC2A8, MTA1, TICAM2, BANF2, BMP7, NRAS, CHEK1,
FKBP4, GLI2, SPP1, PCSK6, FTH1, AURKB, ACRBP, FOXM1, MSH4, PLK4, CDK16, CHKA, POR, CYP21A2, HSD11B1, NR2C2, NUTM1, STK4, SPAG6, MAK, NGFR, GPAT2, CTSB, LDHB, STEAP2,
CALB2, BICD1, TNFRSF10B, TES, JPT1, MAGEB1, CMTM1, MLH1, NTS, CLDN3, PTTG1, KLK14, WFDC1, RNF4, HBA1, YBX1, PRKD3, NOS3, LGALS3, DAXX, CATSPER3, MEIG1, SCARB1, SPATA7, CREBBP,
PIWIL4, TOB1, KISS1R, CMTM2, RPL39L, EEF1A1, SPAG8, GAGE12G, NID1, GNRHR2, NCOA1, UBB, SMC1B, BCL2L11, H2BC26, H2BC18, SFN, H2BC9, RET, H2BC5, OSCP1, TARP, HORMAD1, INHBB, ZEB1,
SEM1, LEPR, GGNBP1, NME2, SNORA29, TPTE, CFLAR, IGFBP1, TNK2, KLK13, KDR, PTCH1, ZFYVE9, GDF9, MAGEA6, CATSPER4, RECK, CEACAM1, COX7A2, CDC6, OR51E1, DAPK3, H2BC7, H2BC4, HSF2,
WNT3A, ADGRA3, MMP14, S100P, HMOX1, MCM7, HSPD1, OAZ3, PDS5B, CPE, PTPA, FGF4, CDC25A, ODF4, HGF, SPINT1, SLC2A1, RELA, CDIPT, EPHA2, MAEL, F8, PLA2G1B, CCT6B, PIAS1,
PIM2, APAF1, SPINK1, ANO7, SPATA12, EDNRA, B3GAT2, PTOV1, GAPDHS, MAP2K4, UTY, EIF3H, LYZL4, GCG, GOLM1, DYNC1H1, DDHD1, SOHLH2, DAZAP1, ZP3, WNT5A, STK11, CSTF2T, CCNB3, NME5,
SUMO1, TLK1, BMP6, PPP1CA, CSF2, ADRA1B, PLEK, TSNAX, TXNRD1, SMO, TAC1, MCM8, PLAT, CYP3A4, TYRO3, PABPC1, SPANXA1, SPANXA2, LGALS4, SUZ12, CDKN2D, TEX11, TTR, FOXO1, STAT1,
CARD17P, PCSK7, NECTIN1, STEAP3, LZTS1, EPS8, CFTR, PDGFRB, POLL, KISS1, BRS3, YY1, GSTT4, TOB2, STMN1, KRT14, GSTT1, FABP9, PCSK2, SIRT1, AIFM1, PENK, HSD17B2, GOT1, HMGB2,
AVP, TGIF2LX, KLK10, ELK4, GH1, KLHL10, ERBB4, E2F3, BGLAP, AQP8, PDE11A, HLA-C, UBE2D2, ACTR3, DNAH14, DNAH12, ACP2, CTTN, CD79A, PLCZ1, CYP2R1, SEPTIN12, LIPE, GAS6, MIR21,
SLC39A8, NME1-NME2, PDILT, GNA11, B2M, H1-1, ANXA2, DNAH5, MC5R, GSTM3, PRP4K, HMGN5, NCOR1, SPATA19, RFX2, CMTM3, SRM, EDN1, CRH, CDY2A, SPAG5, STEAP4, TH, ETS2, TXNDC8,
ID3, REN, ETS1, CDYL, GNA15, PDGFB, EIF4EBP1, KLF4, MIF, CCNA2, ADAMTS19, ZFP42, AQP9, PTDSS1, IZUMO1, MSR1, APOD, HMOX2, CASP2, SRD5A3, WWP1, GAGE12F, RHOXF2, ZAR1, CALR,
TBC1D3, TBC1D3F, HGFAC, DMC1, SPEF2, MEN1, SPACA3, LATS1, SPATA17, TCP10L, RPL10L, SMCP, THRA, GTF2A1L, SMARCA4, CALR3, MAN2A2, TGFBR1, EIF2AK3, MARK2, GSK3B, SEBOX, ASAH1, TESMIN, PFKFB4,
SSTR2, HDAC3, PTER, FKBP5, SPHK1, NMU, RAD52, SOX5, SSTR5, LRRC52, RUNX2, ID2, CYP26A1, RPS4Y1, DKKL1, RALA, ART5, PPP1R7, SLC25A18, IGHV3-30, FHL2, ACBD3, MYO6, VAV3, KLF5,
FOLH1B, CYLC2, KLKP1, MC4R, RPSA, RAD1, UTF1, MIR221, GSTM5, HSPA8, FDX1, CST8, CSNK2B, BSG, CYLC1, SLC25A31, MC2R, AXL, STAG3, RPS4Y2, INHBA, SOX17, PRKY, SERPINA2, NKX2-1,
ALOX5, PIM3, SDC1, SHQ1, NCAM1, H1-0, PHTF1, MAP4K5, LYZL6, CADM1, PRKDC, PMEL, POLK, SCGB1D1, CCL2, RHBDD1, COA8, GATA2, CRP, PKN1, CASR, MPIG6B, MMP1, ABCC1, E2F1,
CCIN, ACHE, TEKT5, GTSF1, KIFC1, STARD5, CGB3, BMP2, HEXA, CCN1, CGB8, PBK, TIMP3, H1-9P, MAPK14, AKAP12, SYNPO2, APEX1, CCDC110, CAST, CXCR4, H1-7, ALG11, TNC, CDX2,
PFN4, USF2, NT5E, TNFRSF11B, SLBP, ADM, GATA6, ADAM29, SPON2, PHF7, ATRN, ECE1, NR1H4, MIR96, HBEGF, WDR20, SLC16A4, TWIST1, RGPD5, RGPD6, ADCY10, SELENOF, ESRRB, PDLIM4, AURKC,
TRERF1, NPR1, KHDRBS3, LGALS1, TYR, ACP4, GNAS, SLC30A1, PIDD1, ZKSCAN7, SPINK2, PTCH2, FMR1, DAB2, ITGB1, CIRBP, FSCN1, HSF1, TGM1, F2, PIM1, SENP1, BTG3, SKP1, AKR1A1,
USF1, MSH5, PDGFD, ZNF185, LIMK1, ICAM1, RXRA, NUDT11, SLCO6A1, SPZ1, TERF1, GUCY2C, FGFR4, LGALS7, NDRG3, HDAC6, NUF2, LYVE1, PCSK1, PFN2, F3, MAPK9, DES, LIMK2, CAMK2N1,
FAAH, LRRC26, PATE2, MYBL1, DDX24, AKT2, FSTL3, HOXC6, CTSS, ACD, SPARC, SCP2, AKT3, GSN, TNFRSF10D, PRDX6, FXR2, SLC43A1, CD99, DHCR24, IL24, MRE11, BBS2, SLC16A3, UPRT,
VEGFC, PHB2, CETN1, NEK2, DDX43, PPM1B, PFN1, IL2, PKD1, SMARCA2, ALDH1A1, CASP10, NLE1, HK1, ERV3-1, BRD4, EIF4E, SERPINA4, JUND, LIPI, XRCC1, RACK1, TAF7, WNT2, HNRNPDL,
PRDX1, CDKN1C, SLC2A12, MAGEA8, ADAM15, RBMXL2, SULT2B1, AIRE, THY1, DKK1, ANP32CP, PPIA, FOXA2, TGIF2LY, TNFRSF10A, ERCC1, ERCC4, GP2, HNF1B, CTNND1, SPEM1, CTSV, PTGS1, MYB, CD24,
GTF2B, FANK1, PDHA1, STX1A, CDY1, CD55, RSPH1, CNR1, PDE8A, COL18A1, TFIP11, BCL6B, LDLR, ESX1, MT1E, SERPINB3, AREG, DUSP10, INPP4B, KLK15, ANXA1, CHGB, TRIM27, ANKRD11, UAP1,
GARIN1A, STC1, EXO1, RHOXF1, THBS1, MACROH2A1, STAT5A, PKDREJ, PIK3CA, SCUBE1, CKS2, TCP10L3, OAZ1, PTPN3, MVD, SPG7, PKN2, ACSL3, THBD, RFX4, STARD6, CSAD, UBE2B, PIP, HIPK3,
ZAN, NPPA, PHC2, PGAM4, XRCC6, IGFBP6, BAD, UROD, BTC, IGSF1, TGFBR3, JAK1, SSTR1, SSTR4, PER2, CORT, H2AB1, BMX, MAP4, RRAS, PDE4A, PHLPP1, FNDC3A, LGR4, ARSH,
CHD1, EFNA1, CDK5, KDM5C, EDNRB, ELAVL1, PFKM, GAS1, GPX2, DRC4, SUN5, RAD21, TRPS1, TEKT2, WNT11, PINX1, RPL39, HSPA4L, HORMAD2, PDGFRA, MAPT, SCGB1A1, CCND3, UBA1, CLK3,
TBPL1, TP53INP1, ZNF91, IGF2R, NOG, DDX5, RPS6, NDUFAB1, DND1, ABCA17P, CD68, MIR32, FABP3, EZR, FTHL17, PDYN, GGT1, SLC17A5, MIR100, MLLT1, PRC1, KDM1A, SHCBP1L, MAGEA2, FTMT,
ARHGEF1, LRWD1, PHB1, IRS1, HSF2BP, PKD2L1, CT83, DAG1, PRDX5, SFRP1, MC1R, RLN2, EP300, GJB6, EPHA10, STK31, PLAAT1, MT1X, STARD4, RIMKLB, PAX2, ROS1, HNRNPC, HDAC2, ANPEP,
SREBF2, NAT1, ACYP1, SPACA1, TCFL5, SUMO2, TRHR, KIF3A, RACGAP1, DNAJB1, PSMC3, NR2F2, DNAJC5B, NR3C2, CLDN4, HPR, FEN1, EIF5A, IGFBP7, CLDN7, MGAT5B, CMTM5, DLC1, ACYP2, KPNA2,
LDLRAD4, ANG, FGD1, ANKRD7, NPTXR, SPATA18, PAGE5, SLC2A14, CDH10, PMS2, PTK6, TRIM49, HSPA5, MAGEB4, PTGER4, RAD50, CA2, VCAN, EREG, SARAF, CDK7, AMPH, RAD51AP1, H2AB2, PKM,
PIPSL, RARG, PSMC3IP, DIAPH2, CDC25B, MECP2, H2BW1, SDF4, EPB41L2, NR1I2, PGF, RFX1, TCF21, PI16, MBTPS1, CANX, RRM2B, CCNH, CCNE2, CDK11A, CA9, SLC6A1, DSCR8, RGS22, ADAM21,
SPRY1, DMRTA2, ELL3, DYNLT4, RAD54L2, SULT6B1, GAL, ARMC3, PRMT5, TEKT4, IHH, PLK2, RLN3, UBXN8, NTSR1, BIRC7, MN1, IDH2, TCEA2, MT1M, TAGLN, SERPINE1, HMGCR, NMBR, PTPN13,
MANSC1, PHKG2, PART1, CSTF2, PRNT, ESRRA, NDN, NXF3, DEPDC1, MELK, WIF1, H1-2, ADAD1, HYAL1, EHF, FOXP3, GDF3, PDCD4, STAU1, SPINT2, ELF3, RAD17, CGB7, TNFRSF1A, UBL4B,
CARM1, FAM9C, PROCA1, CIB4, DPPA3, POTEF, SLC10A6, GOLPH3, ZNF165, CGB5, RREB1, ABCC4, TRIM68, HUS1, NCOA3, MAP2, FADS2, IFNA1, OVOL1, PRSS50, ABCA1, IQCH, PPP2CB, MIB1, TEX19,
CD63, ARSA, CKB, NUPR1, RBMY1B, CASP6, TRIP4, SOX6, KLK7, PPP1R42, CCDC83, USP9X, TPM4, HMGA1, CDH11, CTU2, B3GAT1, LYZ, DHDDS, NIM1K, KIF3B, CFAP91, CP, UCHL3, XPO1,
AK6, ANP32A, AQP1, CBLL2, TCF3, IRS2, PRSS21, NMB, ERG28, MCAM, PAPOLB, SERPINB8, NAA10, TSPYL2, NRDC, CUL1, GNB1L, XPNPEP1, PGC, RAD9A, GSAP, HSPH1, MAGED1, OIP5, H1-5,
BBOX1, PRDX4, ABCA5, ADRB2, SLC39A2, PATE4, TRIM17, TSHB, PTN, HUS1B, LRPAP1, CXCL5, POLI, LTF, VCY, VCY1B, PAK1, TSPAN1, CXCL14, PREP, YES1, VSIG1, REL, PKD2L2, BNC2,
HSD17B7, CSAG1, PPP1R17, KRT34, TESK2, CYP2E1, ATP6V0A2, ACVR1B, RASL11A, SEC31B, ADAM32, ESRRG, ADAMTS1, E2F4, PROK1, PARG, MMP13, AGT, PEBP4, SPSB4, ACTL8, TAP1, HNRNPK, MTDH, CAVIN1,
CD59, RBMXL1, KDM5D, SELENOW, KDM3A, PARM1, CKLF, ATG5, EPHX1, TFRC, KAT5, RBM11, CCDC62, ACTG2, UBXN6, PPP2CA, LAMB2, CPNE3, BTRC, BASP1, HPGD, CIB1, MMP26, NDUFA13, SEPTIN5,
CSNK2A2, LIG3, RNF6, TUBD1, HIC1, RBSN, MYCLP1, NLRP5, ZFHX3, DIAPH3, TAF11, GHRHR, AXIN1, SUMO3, ALKBH7, ADAM9, TJP2, H3C13, H3C14, H3C15, ZMPSTE24
